Organism: Homo sapiens
Source: ChEA3, Enrichr query co-occurrence library
Content: the 300 genes that most often appear with the factor in gene lists submitted for enrichment analysis

Co-occurring genes (297):
FANCA, PTP4A3, ACY3, TINAGL1, CXCL10, EFNA2, NCOA3, LGALS12, CACNA1A, AURKB, EGR1, GDF15, VSIG2, BHLHE40, MELTF, DLEC1, ESPN, SERPINB8, MRTFA, NUDT8, KCNH4, ALDH3B2, MMP25, PMEL, DHRS2,
EPHA10, FASN, LRIG1, CPNE1, FBF1, HOOK2, FOS, PXDN, PKN1, HECA, NOL6, FADS1, FMO4, DDR2, COL5A1, NAPSA, TRPM2, CTDSP2, P2RY6, HHAT, GPRIN1, CREB3L1, ID1, ITGB4, C1QTNF1,
ABCB1, SPDEF, ITM2C, SERPINE1, CPA4, TCF7L2, TMEM132A, COLEC11, CSTB, S100A4, LOXL2, LPAR1, MOCOS, MYH7B, VDR, CRABP2, CCND1, SEMA6B, CDKN1A, CNTNAP2, GSTP1, PLPPR3, EPHA2, NGFR, TNFAIP2,
CXCR4, CHD6, DPYSL2, NR4A1, FLNC, REXO2, NR5A1, SMPDL3B, SLC6A2, CBS, IGF2, CELSR1, DGAT2, DUSP29, HOOK1, SGK1, COL9A2, SLC7A5, GALNT6, MYBL2, JUNB, ISG15, PCDHB16, AGR2, KHSRP,
COL2A1, SOAT2, POLR2D, TCIRG1, FOSL1, SGK3, FN1, ALX4, EFNA3, MLF2, SMIM29, IER3, LFNG, CD44, BCAS1, NKAIN1, RASAL1, MOGAT2, CDCA5, HPN, CDH19, KCNG1, MKI67, HOOK3, DDIT4,
EGFR, CDHR2, DUSP5, BCL3, LAMB3, EPHX1, NAV2, COL4A2, TAGLN, SLC16A9, CLCF1, ARHGAP42, NFATC1, NPPC, TNFRSF8, OAS3, RHOU, OSER1, C3, GAL, IGFBP5, SNAI1, PRDM16, NLRP6, AMACR,
NEURL1, MESP1, S100A6, LAMA5, SOCS3, ATF3, MMP9, EFNA1, PCDHGA5, MUC5B, MUC6, EGR2, BIRC5, HAAO, DLX2, COL1A1, DLX3, ETV4, SLC22A7, LRG1, NOTUM, LGR6, CHRNA4, CXXC1, CREB5,
PDZRN3, WNT11, PLEKHB1, CRACR2B, GGT1, CDC42BPG, PTPRN2, PIEZO1, MDK, FOXA2, CA2, CASZ1, ALPL, PADI2, SLC2A5, CPAMD8, GATA2, GP2, FOXJ1, TMPRSS2, PAEP, CDK2AP2, SP5, RUNX3, PARM1,
HYAL1, HOXB6, LGALSL, FADS2, CYP2W1, E2F2, SLC6A19, CDT1, SLC45A3, FMOD, SLC27A2, HMGCS2, HSPG2, CORO2A, CRYBG2, FZD9, VGF, RTBDN, BIRC3, ARID4A, NXPH4, HOXB9, SOX9, GTPBP4, PLEC,
CACNA1H, SYT7, SYT12, UGT2B4, BMP7, SPINT1, DUOX2, INSM1, HNF4A, WFDC2, TNC, SLC28A1, HTR3A, ADAMTS7, BCL11A, CHGA, PITX1, RUNX1, PRUNE2, CYP26A1, ACOT7, TBC1D10C, IGFBP2, SELL, NOTCH1,
FJX1, PRKCZ, QPRT, ALDH1A2, SLC16A3, ACOX2, NDRG1, HOXC4, MX2, GATD3, ACTA2, LCN2, CCN1, ADGRD1, SPON2, GPER1, ASCL2, KLF2, CA4, ACE, PYCR1, MAFF, LIMS2, LRP5, DKK1,
ADRA2A, CCDC88B, WNT6, SARDH, PRNP, PCK1, HIVEP3, CNTFR, ATOH8, COL18A1, ARID5B, IGF1, ATP2A3, SLURP1, VCAN, GATA4, WNT10B, DNAJC22, NHERF2, PLXNB2, NEXN, POU3F1

Transcription factor: TBX10 (T-box transcription factor 10)
